# ZFPM1

Organism: Homo sapiens
Source: miEAA, NPInter mature

microRNAs (2):
hsa-miR-142-3p, hsa-miR-20b-3p
